Organism: Homo sapiens
Source: miEAA, NPInter mature

microRNAs (11):
hsa-miR-632, hsa-miR-744-3p, hsa-miR-299-3p, hsa-miR-563, hsa-miR-1179, hsa-miR-549a-3p, hsa-miR-4288, hsa-miR-380-3p, hsa-miR-23b-3p, hsa-miR-346, hsa-miR-129-2-3p

microRNA set: ABCE1
